Organism: Homo sapiens
Source: Human Phenotype Ontology gene annotations

Genes with this phenotype in their diseases (16):
- ABCB7 (ATP binding cassette subfamily B member 7): X-linked sideroblastic anemia with ataxia (OMIM:301310, 1/1); X-linked sideroblastic anemia and spinocerebellar ataxia (ORPHA:2802, very rare)
- BTD (biotinidase): biotinidase deficiency (OMIM:253260, 25/29); Biotinidase deficiency (ORPHA:79241, very frequent)
- FLAD1 (flavin adenine dinucleotide synthetase 1): myopathy with abnormal lipid metabolism (OMIM:255100)
- GATM (glycine amidinotransferase): AGAT deficiency (OMIM:612718)
- HLCS (holocarboxylase synthetase): holocarboxylase synthetase deficiency (OMIM:253270); Holocarboxylase synthetase deficiency (ORPHA:79242, frequent)
- HMGCL (3-hydroxy-3-methylglutaryl-CoA lyase): 3-hydroxy-3-methylglutaric aciduria (OMIM:246450)
- MCCC1 (methylcrotonyl-CoA carboxylase subunit 1): 3-methylcrotonyl-CoA carboxylase deficiency (ORPHA:6, very frequent)
- MCCC2 (methylcrotonyl-CoA carboxylase subunit 2): 3-methylcrotonyl-CoA carboxylase deficiency (ORPHA:6, very frequent); 3-methylcrotonyl-CoA carboxylase 2 deficiency (OMIM:210210)
- MPC1 (mitochondrial pyruvate carrier 1): mitochondrial pyruvate carrier deficiency (OMIM:614741)
- NADK2 (NAD kinase 2, mitochondrial): Progressive encephalopathy with leukodystrophy due to DECR deficiency (ORPHA:431361, frequent)
- PCCA (propionyl-CoA carboxylase subunit alpha): Propionic acidemia (ORPHA:35, very frequent)
- PCCB (propionyl-CoA carboxylase subunit beta): Propionic acidemia (ORPHA:35, very frequent)
- POLRMT (RNA polymerase mitochondrial): combined oxidative phosphorylation deficiency 55 (OMIM:619743, 1/8)
- SLC25A19 (solute carrier family 25 member 19): Amish lethal microcephaly (ORPHA:99742, very frequent)
- SLC25A4 (solute carrier family 25 member 4): mitochondrial DNA depletion syndrome 12A (cardiomyopathic type), autosomal dominant (OMIM:617184, 3/7)
- SLC52A2 (solute carrier family 52 member 2): Brown-Vialetto-van Laere syndrome 2 (OMIM:614707, occasional)

Genes in whose patients this phenotype was looked for and not seen (5):
- ELFN1 (extracellular leucine rich repeat and fibronectin type III domain containing 1): Dursun-Ozgul neurodevelopmental syndrome (OMIM:621344, 0/1)
- NEUROG3 (neurogenin 3): congenital malabsorptive diarrhea 4 (OMIM:610370, 0/3)
- PGM2L1 (phosphoglucomutase 2 like 1): neurodevelopmental disorder with hypotonia, dysmorphic facies, and skin abnormalities (OMIM:620191, 0/4)
- PPFIA3 (PPFI scaffold protein A3): PPFIA3-related neurodevelopmental disorder (OMIM:621122, 0/1)
- SLC35C1 (solute carrier family 35 member C1): leukocyte adhesion deficiency type II (OMIM:266265, 0/2)

Further genes annotated to more specific terms (108):
- LMBRD1 (LMBR1 domain containing 1)
- NFU1 (NFU1 iron-sulfur cluster scaffold)
- MMAA (metabolism of cobalamin associated A)
- CD320 (CD320 molecule)
- SLC25A20 (solute carrier family 25 member 20)
- ALK (ALK receptor tyrosine kinase)
- PHOX2B (paired like homeobox 2B)
- L2HGDH (L-2-hydroxyglutarate dehydrogenase)
- SCO1 (synthesis of cytochrome C oxidase 1)
- IVD (isovaleryl-CoA dehydrogenase)
- COX18 (cytochrome c oxidase assembly factor COX18)
- CPT2 (carnitine palmitoyltransferase 2)
- FBXL4 (F-box and leucine rich repeat protein 4)
- MMUT (methylmalonyl-CoA mutase)
- OXGR1 (oxoglutarate receptor 1)
- FTCD (formimidoyltransferase cyclodeaminase)
- FDFT1 (farnesyl-diphosphate farnesyltransferase 1)
- LETM1 (leucine zipper and EF-hand containing transmembrane protein 1)
- TAT (tyrosine aminotransferase)
- ETFA (electron transfer flavoprotein subunit alpha)
- PEX14 (peroxisomal biogenesis factor 14)
- MMAB (metabolism of cobalamin associated B)
- COX16 (cytochrome c oxidase assembly factor COX16)
- ECHS1 (enoyl-CoA hydratase, short chain 1)
- GRHPR (glyoxylate and hydroxypyruvate reductase)
- POLG (DNA polymerase gamma, catalytic subunit)
- PCK2 (phosphoenolpyruvate carboxykinase 2, mitochondrial)
- IDH2 (isocitrate dehydrogenase (NADP(+)) 2)
- TRMU (tRNA mitochondrial 2-thiouridylase)
- KYNU (kynureninase)
- MRPL39 (mitochondrial ribosomal protein L39)
- OXCT1 (3-oxoacid CoA-transferase 1)
- ALDH6A1 (aldehyde dehydrogenase 6 family member A1)
- NDUFB10 (NADH:ubiquinone oxidoreductase subunit B10)
- SLC13A3 (solute carrier family 13 member 3)
- BCKDHA (branched chain keto acid dehydrogenase E1 subunit alpha)
- MMADHC (metabolism of cobalamin associated D)
- HGD (homogentisate 1,2-dioxygenase)
- ACADS (acyl-CoA dehydrogenase short chain)
- FH (fumarate hydratase)
- UROC1 (urocanate hydratase 1)
- IARS2 (isoleucyl-tRNA synthetase 2, mitochondrial)
- HOGA1 (4-hydroxy-2-oxoglutarate aldolase 1)
- IDH1 (isocitrate dehydrogenase (NADP(+)) 1)
- SLC25A1 (solute carrier family 25 member 1)
- MCEE (methylmalonyl-CoA epimerase)
- SLC52A1 (solute carrier family 52 member 1)
- MLYCD (malonyl-CoA decarboxylase)
- SUCLA2 (succinate-CoA ligase ADP-forming subunit beta)
- PCK1 (phosphoenolpyruvate carboxykinase 1)
- ETHE1 (ETHE1 persulfide dioxygenase)
- HMGCS2 (3-hydroxy-3-methylglutaryl-CoA synthase 2)
- THAP11 (THAP domain containing 11)
- MMACHC (metabolism of cobalamin associated C)
- AGXT (alanine--glyoxylate aminotransferase)
- SUGCT (succinyl-CoA:glutarate-CoA transferase)
- SLC22A5 (solute carrier family 22 member 5)
- ALDH5A1 (aldehyde dehydrogenase 5 family member A1)
- PPOX (protoporphyrinogen oxidase)
- ACADVL (acyl-CoA dehydrogenase very long chain)
- HCFC1 (host cell factor C1)
- CPOX (coproporphyrinogen oxidase)
- RET (ret proto-oncogene)
- ACSF3 (acyl-CoA synthetase family member 3)
- ACAD8 (acyl-CoA dehydrogenase family member 8)
- CA5A (carbonic anhydrase 5A)
- UPB1 (beta-ureidopropionase 1)
- ETFB (electron transfer flavoprotein subunit beta)
- PEX1 (peroxisomal biogenesis factor 1)
- ETFDH (electron transfer flavoprotein dehydrogenase)
- LIN28B (lin-28 RNA binding posttranscriptional regulator B)
- NDUFS4 (NADH:ubiquinone oxidoreductase subunit S4)
- CPT1A (carnitine palmitoyltransferase 1A)
- SUCLG1 (succinate-CoA ligase GDP/ADP-forming subunit alpha)
- FOCAD (focadhesin)
- HPD (4-hydroxyphenylpyruvate dioxygenase)
- ALDH4A1 (aldehyde dehydrogenase 4 family member A1)
- PAH (phenylalanine hydroxylase)
- MYCN (MYCN proto-oncogene, bHLH transcription factor)
- TCN2 (transcobalamin 2)
- D2HGDH (D-2-hydroxyglutarate dehydrogenase)
- ABCD4 (ATP binding cassette subfamily D member 4)
- TFAM (transcription factor A, mitochondrial)
- CBLIF (cobalamin binding intrinsic factor)
- ACAD9 (acyl-CoA dehydrogenase family member 9)
- COQ4 (coenzyme Q4)
- PRDX1 (peroxiredoxin 1)
- SFXN4 (sideroflexin 4)
- MVK (mevalonate kinase)
- GCDH (glutaryl-CoA dehydrogenase)
- UROS (uroporphyrinogen III synthase)
- SLC6A19 (solute carrier family 6 member 19)
- SLC26A1 (solute carrier family 26 member 1)
- KIF1B (kinesin family member 1B)
- ACADM (acyl-CoA dehydrogenase medium chain)
- DHTKD1 (dehydrogenase E1 and transketolase domain containing 1)
- BOLA3 (bolA family member 3)
- DDC (dopa decarboxylase)
- ALAD (aminolevulinate dehydratase)
- HACE1 (HECT domain and ankyrin repeat containing E3 ubiquitin protein ligase 1)
- SLC18A2 (solute carrier family 18 member A2)
- LMO1 (LIM domain only 1)
- TAMM41 (TAM41 mitochondrial translocator assembly and maintenance homolog)
- ACADSB (acyl-CoA dehydrogenase short/branched chain)
- HADH (hydroxyacyl-CoA dehydrogenase)
- HSPD1 (heat shock protein family D (Hsp60) member 1)
- HMBS (hydroxymethylbilane synthase)
- GATA1 (GATA binding protein 1)

Phenotype: Organic aciduria
Excretion of non-amino organic acids in urine.
Identifier: HP:0001992
Parent terms: is a Aciduria
Child terms with annotated genes: Hyperoxaluria (6); Complex organic aciduria (1); 3-hydroxyisovaleric aciduria (4); Elevated urinary carboxylic acid (106); Increased urine 4-hydroxy-2-oxoglutarate level (1)
